Disease: Spinal Muscular Atrophy, Facioscapulohumeral Type
Species: Homo sapiens
Database: Rat Genome Database disease ontology annotations
Identifier: DOID:9004930
Synonyms: FSHSMA
Parent terms: is a spinal muscular atrophy
Evidence codes: IAGP association of genotype and phenotype

Genes annotated directly (1):
- PLEKHG5 (pleckstrin homology and RhoGEF domain containing G5): IAGP from ClinVar
